Organism: Homo sapiens
Source: Harmonizome dataset HMDB Metabolites of Enzymes
Set type: metabolite
Association: protein-metabolite associations by manual literature curation
Measurement: association by literature curation

Genes (34):
APOA1, APOA4, APOA5, APOB, APOC3, APOE, CD36, CEL, CES1, CETP, CPT1A, CPT1B, CPT2, DGAT1, DGAT2, LIPA, LIPC, LIPE, LIPF, LIPG, LPL, MGLL, MOGAT1, MOGAT2, MOGAT3,
MTTP, P4HB, PLB1, PNLIP, PNLIPRP1, PNLIPRP2, PNPLA3, PNPLA4, SLC27A1

Gene list: TG(24:1(15Z)/22:5(7Z,10Z,13Z,16Z,19Z)/22:6(4Z,7Z,10Z,13Z,16Z,19Z))
Link: http://www.hmdb.ca/metabolites/HMDB52363
